Organism: Mus musculus
Source: CellMarker 2.0
Tissue: Brain
Condition: normal

Marker genes (5):
- Flor1: experiment (PMID 33854507)
- Clic6 (chloride intracellular channel 6): experiment (PMID 33854507)
- Otx2 (orthodenticle homeobox 2): experiment (PMID 30635555)
- Kcnj13 (potassium inwardly-rectifying channel, subfamily J, member 13): experiment (PMID 33854507)
- Kl (klotho): experiment (PMID 33854507, 35061297)

Cell type: Choroid plexus cell, Brain
Papers: Single-cell transcriptomic analysis of mouse neocortical development. Nature communications 2019 (PMID 30635555) | Single-Cell Transcriptomics and In Situ Morphological Analyses Reveal Microglia Heterogeneity Across the Nigrostriatal Pathway. Frontiers in immunology 2021 (PMID 33854507) | Astrocyte immunosenescence and deficits in interleukin 10 signaling in the aged brain disrupt the regulation of microglia following innate immune activation. Glia 2022 (PMID 35061297)
